vacuole
Candida parapsilosis CDC317, Gene Ontology annotations

A closed structure, found only in eukaryotic cells, that is completely surrounded by unit membrane and contains liquid material. Cells contain one or several vacuoles, that may have different functions from each other. Vacuoles have a diverse array of functions. They can act as a storage organelle for nutrients or waste products, as a degradative compartment, as a cost-effective way of increasing cell size, and as a homeostatic regulator controlling both turgor pressure and pH of the cytosol.

Identifier: GO:0005773
Parent terms: is a intracellular membrane-bounded organelle; part of cytoplasm
Child terms with annotated genes: storage vacuole (28); lytic vacuole (28); vacuolar membrane (18); vacuolar lumen (3)
Aspect: cellular component
Evidence codes: IEA electronic annotation

Genes annotated directly (3):
- PHM5 (endopolyphosphatase): located in, IEA
- CPY1 (carboxypeptidase C): located in, IEA
- CPAR2_407990 (uncharacterized protein): located in, IEA

Further genes annotated to more specific terms (35):
VTI1, CPAR2_103860, CPAR2_212860, VMA10, IML1, LKH1, STV1, AMS1, CPAR2_208190, CPAR2_107960, CPAR2_703940, ISC1, TOR1, ATG9, CPAR2_205010, AUT7, RTA3, VMA13, VPS27, PTC6, SEC61, HSE1, CPAR2_808640, PEP12, CPAR2_208160,
CPAR2_212950, TPK2, ATG1, CPAR2_804250, ENA2, YCF1, CPAR2_401980, APE2, CPAR2_805600, CPAR2_504120
